Organism: Drosophila melanogaster
Source: FlyEnrichr library GO Biological Process 2018
Set type: genes annotated to a Gene Ontology biological process

Genes (9):
- ru (roughoid)
- elB (elbow B)
- ast (asteroid)
- noc (no ocelli)
- rin (rasputin)
- gl (glass)
- br (broad)
- hth (homothorax)
- Egfr (Epidermal growth factor receptor)

Gene list: eye photoreceptor cell fate commitment (GO:0042706)
